# congenital disorder of glycosylation type IIr

Organism: Homo sapiens
Source: Alliance of Genome Resources disease annotations
Evidence codes: IAGP association of genotype and phenotype

A congenital disorder of glycosylation type II that is characterized by infantile onset of liver failure, recurrent infections due to hypogammaglobulinemia, and cutis laxa and that has material basis in hemizygous mutation in the ATP6AP2 gene on chromosome Xp11.

Associated genes (1):
- ATP6AP2 (ATPase H+ transporting accessory protein 2): implicated, IAGP

Identifier: DOID:0051048
Synonyms: CDG2R; CDG IIr; CDGIIR
Parent terms: is a congenital disorder of glycosylation type II; is a X-linked recessive disease
